abnormal neuron physiology
Mus musculus, Mouse Genome Informatics, Mammalian Phenotype annotations of single-gene genotypes

any functional anomaly of the cells of the nervous system that receive, conduct, and transmit impulses

Identifier: MP:0004811
Parent terms: is a abnormal nervous system physiology
Child terms with annotated genes: abnormal neuron apoptosis (214); abnormal axonal transport (25); abnormal synaptic vesicle recycling (21); abnormal synaptic vesicle clustering (10); abnormal neuronal migration (111); abnormal neuron proliferation (94); abnormal sensory neuron physiology (71); abnormal Wallerian degeneration (6); abnormal collateral sprouting (7); abnormal GABAergic neuron physiology (7); impaired neuron physiology (1)
Further genes annotated only to more specific terms: 458

Genes whose perturbation gives this phenotype (134):
- Bdnf (brain derived neurotrophic factor): Bdnf<tm1Flee>/Bdnf<tm1Flee> PMID:17023662; Bdnf<tm1Flee>/Bdnf<+> PMID:17023662
- Ccdc7a (coiled-coil domain containing 7A): Ccdc7a<Tg(Prnp-Sirt1)10Imai>/? PMID:24011076
- Ppp1r9b (protein phosphatase 1, regulatory subunit 9B): Ppp1r9b<tm1Jfe>/Ppp1r9b<tm1Jfe> PMID:16600521
- Cnga2 (cyclic nucleotide gated channel alpha 2): Cnga2<tm1Mom>/Y PMID:10798394; Cnga2<tm1Mom>/Cnga2<tm1Mom> PMID:10798394
- Il6 (interleukin 6): Il6<tm1Kopf>/Il6<tm1Kopf> PMID:19436757
- Pacc1 (proton activated chloride channel 1): Pacc1<em1.1Zzq>/Pacc1<em1.1Zzq> PMID:31023925
- Cacna1c (calcium channel, voltage-dependent, L type, alpha 1C subunit): Cacna1c<tm1Itl>/Cacna1c<tm1Itl> PMID:21224388
- Fbn1 (fibrillin 1): Fbn1<em1Chop>/Fbn1<+> PMID:29106398
- Stx1a (syntaxin 1A (brain)): Stx1a<tm1Migar>/Stx1a<+> PMID:24136198
- Kcnq3 (potassium voltage-gated channel, subfamily Q, member 3): Kcnq3<tm1.1Naas>/Kcnq3<tm1.1Naas> PMID:18483067
- Ndufs4 (NADH:ubiquinone oxidoreductase core subunit S4): Ndufs4<tm1.1Rpa>/Ndufs4<tm1.1Rpa> PMID:20534480
- Napb (N-ethylmaleimide sensitive fusion protein attachment protein beta): Napb<tm1Bros>/Napb<tm1Bros> PMID:21040848
- Atp1a3 (ATPase, Na+/K+ transporting, alpha 3 polypeptide): Atp1a3<Myk>/Atp1a3<+> PMID:22025725
- Cadps (Ca2+-dependent secretion activator): Cadps<tm1Bros>/Cadps<tm1Bros> PMID:18022372
- Gria4 (glutamate receptor, ionotropic, AMPA4 (alpha 4)): Gria4<tm1.1Mony>/Gria4<tm1.1Mony> PMID:17296559
- Stim2 (stromal interaction molecule 2): Stim2<tm1Beni>/Stim2<tm1Beni> PMID:19843959
- Tmem175 (transmembrane protein 175): Tmem175<em1Dren>/Tmem175<em1Dren> PMID:33505021
- Shank3 (SH3 and multiple ankyrin repeat domains 3): Shank3<tm1.2Bux>/Shank3<+> PMID:21167025; Shank3<tm1.1Cya>/Shank3<tm1.1Cya> PMID:31275112
- Slc4a10 (solute carrier family 4, sodium bicarbonate cotransporter-like, member 10): Slc4a10<tm1.1Cahb>/Slc4a10<tm1.1Cahb> PMID:18165320
- Myt1l (myelin transcription factor 1-like): Myt1l<em1Jdd>/Myt1l<+> PMID:34614421
- Pex5l (peroxisomal biogenesis factor 5-like): Pex5l<tm1.1Chet>/Pex5l<tm1.1Chet> PMID:21593326
- Kcnq2 (potassium voltage-gated channel, subfamily Q, member 2): Kcnq2<tm1.1Naas>/Kcnq2<tm1.1Naas> PMID:18483067
- Drd2 (dopamine receptor D2): Drd2<tm1Ebo>/Drd2<tm1Ebo> PMID:11069974
- Cngb1 (cyclic nucleotide gated channel beta 1): Cngb1<tm1Hazh>/Cngb1<tm1Hazh> PMID:18466748
- Cacna2d2 (calcium channel, voltage-dependent, alpha 2/delta subunit 2): Cacna2d2<ent>/Cacna2d2<ent> PMID:14660671
- Taok1 (TAO kinase 1): Taok1<em1Bcgen>/Taok1<+> PMID:37656623
- Tnfrsf19 (tumor necrosis factor receptor superfamily, member 19): Tnfrsf19<tm1Shmi>/Tnfrsf19<tm1Shmi> PMID:15694322
- Bbc3 (BCL2 binding component 3): Bbc3<tm1Ast>/Bbc3<tm1Ast> PMID:18032672
- Pomc (pro-opiomelanocortin-alpha): Pomc<tm1Low>/Pomc<tm1Low> PMID:16887279
- Insyn1 (inhibitory synaptic factor 1): Insyn1<em1Ssod>/Insyn1<em1Ssod> PMID:31829939
- Slitrk4 (SLIT and NTRK-like family, member 4): Slitrk4<tm1.1Jaru>/Y PMID:38736483
- Panx1 (pannexin 1): Panx1<tm1.1Fama>/Panx1<tm1.1Fama> PMID:21949881; Panx1<tm1a(KOMP)Wtsi>/Panx1<tm1a(KOMP)Wtsi> PMID:21949881
- Tor1a (torsin family 1, member A (torsin A)): Tor1a<tm2Wtd>/Tor1a<tm2Wtd> PMID:23748075; Tor1a<tm2Wtd>/Tor1a<+> PMID:23748075
- Caprin1 (cell cycle associated protein 1): Caprin1<tm1Mtok>/Caprin1<tm1Mtok> PMID:20861386
- Ptprs (protein tyrosine phosphatase receptor type S): Ptprs<tm1Mtr>/Ptprs<tm1Mtr> PMID:22406547
- Gtf2ird1 (general transcription factor II I repeat domain-containing 1): Gtf2ird1<tm1Hrd>/Gtf2ird1<tm1Hrd> PMID:22198572
- Tbr1 (T-box brain transcription factor 1): Tbr1<tm1Jlr>/Tbr1<+> PMID:24441682
- Prss12 (serine protease 12 neurotrypsin (motopsin)): Prss12<tm1Mits>/Prss12<tm1Mits> PMID:20092579
- Grn (granulin): Grn<tm1.1Far>/Grn<tm1.1Far> PMID:23041626
- Tlr3 (toll-like receptor 3): Tlr3<tm1Flv>/Tlr3<tm1Flv> PMID:18032677
- Dlgap2 (DLG associated protein 2): Dlgap2<tm1.1Ssfg>/Dlgap2<tm1.1Ssfg> PMID:25071926
- Rgs14 (regulator of G-protein signaling 14): Rgs14<tm1Lex>/Rgs14<tm1Lex> PMID:20837545
- Apaf1 (apoptotic peptidase activating factor 1): Apaf1<Gt(IRESBetageo)XIX18Pgr>/Apaf1<Gt(IRESBetageo)XIX18Pgr> PMID:18256270; Apaf1<tm1Mak>/Apaf1<tm1Mak> PMID:18256270
- Orai1 (ORAI calcium release-activated calcium modulator 1): Orai1<Gt(XL922)Byg>/Orai1<Gt(XL922)Byg> PMID:19843959
- Wasf1 (WASP family, member 1): Wasf1<tm1Jsco>/Wasf1<tm1Jsco> PMID:17215396
- Gpr88 (G-protein coupled receptor 88): Gpr88<tm1.1(cre/GFP)Rpa>/Gpr88<tm1.1(cre/GFP)Rpa> PMID:23064379
- Lmtk3 (lemur tyrosine kinase 3): Lmtk3<tm1Tya>/Lmtk3<tm1Tya> PMID:24760852
- Tacr1 (tachykinin receptor 1): Tacr1<tm1Rhn>/Tacr1<tm1Rhn> PMID:11172050
- Egln3 (egl-9 family hypoxia-inducible factor 3): Egln3<tm1Pjr>/Egln3<tm1Pjr> PMID:18332118
- Nppc (natriuretic peptide type C): Nppc<tm1.1Fgr>/Nppc<tm1.1Fgr> PMID:19805384
- Cpeb3 (cytoplasmic polyadenylation element binding protein 3): Cpeb3<tm1.2Yshu>/Cpeb3<tm1.2Yshu> PMID:24155305
- Hcrtr2 (hypocretin (orexin) receptor 2): Hcrtr2<tm1Tesc>/Hcrtr2<tm1Tesc> PMID:21368172
- Kif20b (kinesin family member 20B): Kif20b<magoo>/Kif20b<magoo> PMID:28359322
- Dst (dystonin): Dst<Gt(E182H05)Wrst>/Dst<Gt(E182H05)Wrst> PMID:25195653
- Abca13 (ATP-binding cassette, sub-family A member 13): Abca13<em1Kueda>/Abca13<em1Kueda> PMID:33478937
- Gpr37 (G protein-coupled receptor 37): Gpr37<tm1.1Ryot>/Gpr37<tm1.1Ryot> PMID:17889953
- Ntrk1 (neurotrophic tyrosine kinase, receptor, type 1): Ntrk1<tm2.1Tes>/Ntrk1<tm2.1Tes> PMID:24623787
- Dpysl5 (dihydropyrimidinase-like 5): Dpysl5<tm1Gosh>/Dpysl5<tm1Gosh> PMID:21289187
- Tdp1 (tyrosyl-DNA phosphodiesterase 1): Tdp1<Gt(XD105)Byg>/Tdp1<Gt(XD105)Byg> PMID:17914460
- Slitrk6 (SLIT and NTRK-like family, member 6): Slitrk6<tm1.1Jaru>/Slitrk6<tm1.1Jaru> PMID:19936227
- Chd7 (chromodomain helicase DNA binding protein 7): Chd7<Gt(S20-7E1)Sor>/Chd7<+> PMID:19279158
- Chd8 (chromodomain helicase DNA binding protein 8): Chd8<tm1.1Csbd>/Chd8<+> PMID:30104731
- Cc2d1a (coiled-coil and C2 domain containing 1A): Cc2d1a<tm1Bisu>/Cc2d1a<tm1Bisu> PMID:22375002
- Snph (syntaphilin): Snph<tm1Zhs>/Snph<tm1Zhs> PMID:18191227
- Kcnk18 (potassium channel, subfamily K, member 18): Kcnk18<m1Ewis>/Kcnk18<m1Ewis> PMID:17962323
- Ccl2 (C-C motif chemokine ligand 2): Ccl2<tm1Rol>/Ccl2<tm1Rol> PMID:35775484
- Trpa1 (transient receptor potential cation channel, subfamily A, member 1): Trpa1<tm1.1Bju>/Trpa1<tm1.1Bju> PMID:18499726
- Plxna2 (plexin A2): Plxna2<tm1Hfu>/Plxna2<tm1Hfu> PMID:24179230
- Pax6 (paired box 6): Pax6<tm1Pgr>/Pax6<tm1Pgr> PMID:16525473
- Tmem59 (transmembrane protein 59): Tmem59<tm1.1Tqw>/Tmem59<tm1.1Tqw> PMID:28058580
- Tmem160 (transmembrane protein 160): Tmem160<em1.1Bros>/Tmem160<em1.1Bros> PMID:34936870
- Il10 (interleukin 10): Il10<tm1Cgn>/Il10<tm1Cgn> PMID:10947805
- Zbtb18 (zinc finger and BTB domain containing 18): Zbtb18<tm1Haok>/Zbtb18<tm1Haok> PMID:19409883
- Stk39 (serine/threonine kinase 39): Stk39<tm1Dlp>/Stk39<tm1Dlp> PMID:19307180
- Stx1b (syntaxin 1B): Stx1b<tm1.1Sud>/Stx1b<tm1.1Sud> PMID:18703708
- Trpm8 (transient receptor potential cation channel, subfamily M, member 8): Trpm8<tm1Lex>/Trpm8<tm1Lex> PMID:17481392; Trpm8<tm1Apat>/Trpm8<tm1Apat> PMID:17481391
- Phf6 (PHD finger protein 6): Phf6<em1Azbi>/Y PMID:30403997
- Trpv1 (transient receptor potential cation channel, subfamily V, member 1): Trpv1<tm1Jul>/Trpv1<tm1Jul> PMID:33358893
- Hcn2 (hyperpolarization-activated, cyclic nucleotide-gated K+ 2): Hcn2<tm1.2Lex>/Hcn2<tm1.2Lex> PMID:21903816
- Trim9 (tripartite motif-containing 9): Trim9<tm1.1Slgu>/Trim9<tm1.1Slgu> PMID:24778312
- Rs1 (retinoschisis (X-linked, juvenile) 1 (human)): Rs1<tm1.1Rom>/Y PMID:31174210; Rs1<tm2.1Rom>/Y PMID:31174210; Rs1<tm3.1Rom>/Y PMID:31174210
- Htt (huntingtin): Htt<tm2Msl>/Htt<tm2Msl> PMID:10533044
- Ppp1r9a (protein phosphatase 1, regulatory subunit 9A): Ppp1r9a<tm1Pggd>/Ppp1r9a<tm1Pggd> PMID:16600521
- Rela (Rela proto-oncogene, NFKB subunit): Rela<tm1Bal>/Rela<tm1Bal> PMID:10433815
- Slc6a4 (solute carrier family 6 (neurotransmitter transporter, serotonin), member 4): Slc6a4<tm1.1Rbl>/Slc6a4<tm1.1Rbl> PMID:21282638
- Kif4 (kinesin family member 4): Kif4<em1Noh>/Y PMID:36482480
- Senp2 (SUMO/sentrin specific peptidase 2): Senp2<tm1Eyeh>/Senp2<tm1Eyeh> PMID:25189211
- Pak3 (p21 (RAC1) activated kinase 3): Pak3<tm1.1Rpo>/Y PMID:31943058
- Met (met proto-oncogene, receptor tyrosine kinase): Met<tm1Cpo>/Met<tm1Cpo> PMID:21813676
- Adcy3 (adenylate cyclase 3): Adcy3<tm1Drs>/Adcy3<tm1Drs> PMID:26868444
- Pou4f2 (POU domain, class 4, transcription factor 2): Pou4f2<tm1Nat>/Pou4f2<tm1Nat> PMID:14559155
- Calhm1 (calcium homeostasis modulator 1): Calhm1<tm1Geno>/Calhm1<tm1Geno> PMID:22711817
- Cntnap2 (contactin associated protein-like 2): Cntnap2<tm1Pele>/Cntnap2<tm1Pele> PMID:21962519
- Cln6 (ceroid-lipofuscinosis, neuronal 6): Cln6<nclf>/Cln6<nclf> PMID:9600738
- Fmo1 (flavin containing monooxygenase 1): Fmo1<em1Anz>/Fmo1<em1Anz> PMID:34500002
- Phox2b (paired-like homeobox 2b): Phox2b<tm2Jbr>/Phox2b<+> PMID:19940179; Phox2b<tm1.1Heno>/Phox2b<+> PMID:22922260; Phox2b<tm2.1Heno>/Phox2b<+> PMID:22922260
- Slc9a9 (solute carrier family 9 (sodium/hydrogen exchanger), member 9): Slc9a9<tm2d(KOMP)Wtsi>/Slc9a9<tm2d(KOMP)Wtsi> PMID:29362376
- Unc13a (unc-13 homolog A): Unc13a<tm4.1Bros>/Unc13a<tm4.1Bros> PMID:23770256
- Kalrn (kalirin, RhoGEF kinase): Kalrn<tm1.1Npl>/Kalrn<tm1.1Npl> PMID:19020030
- Cacna1f (calcium channel, voltage-dependent, alpha 1F subunit): Cacna1f<tm1.1Sdie>/Y PMID:24466230; Cacna1f<tm1.1Sdie>/Cacna1f<tm1.1Sdie> PMID:24466230; Cacna1f<tm1.2Sdie>/Cacna1f<tm1.2Sdie> PMID:24466230; 1 more
- Cnr1 (cannabinoid receptor 1): Cnr1<tm1.1Kpm>/Cnr1<tm1.1Kpm> PMID:24719095
- Ltn1 (listerin E3 ubiquitin protein ligase 1): Ltn1<lister>/Ltn1<lister> PMID:19196968
- Mavs (mitochondrial antiviral signaling protein): Mavs<tm1Aki>/Mavs<tm1Aki> PMID:20140199
- Trpv4 (transient receptor potential cation channel, subfamily V, member 4): Trpv4<tm1Rck>/Trpv4<tm1Rck> PMID:16597741
- Abhd17a (abhydrolase domain containing 17A): Abhd17a<em1Eko>/Abhd17a<em1Eko> PMID:36097267
- Slc6a5 (solute carrier family 6 (neurotransmitter transporter, glycine), member 5): Slc6a5<m1J>/Slc6a5<m1J> PMID:22272310
- Tuba1a (tubulin, alpha 1A): Tuba1a<em1Rstot>/Tuba1a<em1Rstot> PMID:31386652; Tuba1a<quas>/Tuba1a<quas> PMID:31386652
- Psap (prosaposin): Psap<tm2Ggb>/Psap<tm2Ggb> PMID:18480170
- Pink1 (PTEN induced putative kinase 1): Pink1<tm1Lex>/Pink1<tm1Lex> PMID:19285945; Pink1<tm1Hlw>/Pink1<tm1Hlw> PMID:21421046
- Filip1 (filamin A interacting protein 1): Filip1<tm1Msat>/Filip1<tm1Msat> PMID:25220605
- Stim1 (stromal interaction molecule 1): Stim1<Gt(RRS558)Byg>/Stim1<Gt(RRS558)Byg> PMID:19843959
- Slc6a3 (solute carrier family 6 (neurotransmitter transporter, dopamine), member 3): Slc6a3<tm1Rbl>/Slc6a3<tm1Rbl> PMID:25331903
- Ca8 (carbonic anhydrase 8): Car8<wdl>/Car8<wdl> PMID:26586559
- Fth1 (ferritin heavy polypeptide 1): Fth1<tm1Kjt>/Fth1<+> PMID:12478613
- Hltf (helicase-like transcription factor): Hltf<tm1.1Arte>/Hltf<tm1.1Arte> PMID:23415230
- Cacna1g (calcium channel, voltage-dependent, T type, alpha 1G subunit): Cacna1g<em1Ftan>/Cacna1g<em1Ftan> PMID:31229688
- Camk2a (calcium/calmodulin-dependent protein kinase II alpha): Camk2a<tm1Sva>/Camk2a<+> PMID:18803808
- Sorcs2 (sortilin-related VPS10 domain containing receptor 2): Sorcs2<tm1Anyk>/Sorcs2<tm1Anyk> PMID:24908487
- Slc8a2 (solute carrier family 8 (sodium/calcium exchanger), member 2): Slc8a2<tm1(cre)Hssh>/Slc8a2<tm1(cre)Hssh> PMID:12818181
- Csnk1e (casein kinase 1, epsilon): Csnk1e<tm1Asil>/Csnk1e<+> PMID:18400165; Csnk1e<tm1Asil>/Csnk1e<tm1Asil> PMID:18400165
- Cdnf (cerebral dopamine neurotrophic factor): Cdnf<tm1.1Uhb>/Cdnf<tm1.1Uhb> PMID:31783118
- Mecp2 (methyl CpG binding protein 2): Mecp2<tm1Nlnd>/Y PMID:30402709
- Kcnj16 (potassium inwardly-rectifying channel, subfamily J, member 16): Kcnj16<tm1Pess>/Kcnj16<tm1Pess> PMID:21047793
- Eef2k (eukaryotic elongation factor-2 kinase): Eef2k<tm1.1Cgpd>/Eef2k<tm1.1Cgpd> PMID:25755286
- Mtnr1a (melatonin receptor 1A): Mtnr1a<tm1Rep>/Mtnr1a<tm1Rep> PMID:9247266
- Sod1 (superoxide dismutase 1, soluble): Sod1<m1H>/Sod1<+> PMID:25468678
- Grin1 (glutamate receptor, ionotropic, NMDA1 (zeta 1)): Grin1<Rgsc174>/Grin1<+> PMID:20345915; Grin1<Rgsc174>/Grin1<Rgsc174> PMID:20345915
- Grm3 (glutamate receptor, metabotropic 3): Grm3<tm1Vbn>/Grm3<tm1Vbn> PMID:24053122
- Syt1 (synaptotagmin I): Syt1<tm1Sud>/Syt1<tm1Sud> PMID:21040848
- Mrgprx1 (MAS-related GPR, member X1): Mrgprx1<em1Cao>/Mrgprx1<em1Cao> PMID:33358893
- Scn8a (sodium channel, voltage-gated, type VIII, alpha): Scn8a<9J>/Scn8a<9J> PMID:26807988
- Setx (senataxin): Setx<tm1.1Als>/Setx<+> PMID:29725819
- Cplx1 (complexin 1): Cplx1<tm2Bros>/Cplx1<tm2Bros> PMID:19553439
- Minpp1 (multiple inositol polyphosphate histidine phosphatase 1): Minpp1<em1Vca>/Minpp1<em1Vca> PMID:33257696
